Organism: Homo sapiens
Source: DSigDB
Evidence: text mining of abstracts

Genes named with it (192):
- ABCA1: PMID 24797823, 21954222, 25009465, 21779498, 20482362, 21428940
- ACKR5: PMID 21681859, 23039070, 19443195, 20410259, 23910993, 23910993
- ACOX2: PMID 20610386, 22124140, 25092657, 22896797, 24141571, 22367211
- ACP1: PMID 20678486, 20678187, 21730175, 22875989, 20028942, 21037226
- ACP2: PMID 23608234, 23086229, 20227493, 23271661, 23211529, 22573891
- ADCY8: PMID 20547182, 21586365, 21290234, 23773657, 22632365, 20498366
- AGT: PMID 21965296, 21057110, 21775285, 20696985, 22684034, 24448808
- AKR1B1: PMID 23842749, 21487159, 22570336, 21308712, 20194727, 23847536
- AKT2: PMID 20966507, 23076793, 20332370, 23499910, 24973798, 21898122
- APP: PMID 25075530, 23907271, 23115165, 21679734, 21952928, 21952928
- ARF1: PMID 22885339, 23424177, 20231409, 22613714, 22341462, 23190214
- ARF6: PMID 23940353, 24139303, 24139303, 19786092, 20080965, 20978237
- ATM: PMID 21208444, 23050037, 22227188, 23277562, 24107632, 23096130
- ATP1B1: PMID 21194369, 21156133, 20339072, 22272312, 24045945, 20053727
- ATP8A2: PMID 20374427, 20071341, 21639805, 21139185, 20457255, 21964243
- ATR: PMID 21208444, 22227188, 23277562, 23220323, 24107632, 20304914
- AURKB: PMID 23213469, 22303000, 20534815, 22403076, 24195664, 25009465
- BBS9: PMID 23472195, 23988560, 19734281, 23041640, 23532185, 22685110
- BCL2: PMID 24264886, 21670080, 21795988, 23212619, 22510730, 24757411
- BCL2L1 (BCL2 like 1): PMID 21670080, 24366883, 20423994, 21926349, 22341695, 24084718
- BDNF-AS: PMID 23218918, 23706065, 19894026, 24040801, 21715609, 24006492
- BECN1: PMID 23877263, 20513426, 21454634, 23569248, 22433868, 23555164
- BPNT1: PMID 23519406, 24462288, 23564459, 24101475, 24556335, 21821794
- CASP3: PMID 21795988, 21218173, 24757411, 24757411, 20560971, 20644345
- CBFA2T2: PMID 20544340, 20526370, 21035489, 20582532, 23270540, 23143475
- CBL: PMID 24787994, 22261810, 24606520, 24606520, 22872237, 22497928
- CBLL2: PMID 22872646, 21821794, 23146885, 23608234, 24704445, 21180886
- CBX8: PMID 24787994, 24982891, 20371728, 24492728, 21134280, 20515943
- CD55: PMID 22461509, 24413173, 24599886, 24599886, 20498998, 20940366
- CDC42: PMID 22362774, 23589871, 21070974, 22396633, 21435037, 22472442
- CDH2 (cadherin 2): PMID 23125201, 21145317, 24610942, 23197472, 23076053, 23481397
- CDH5: PMID 23990210, 24790137, 20047332, 20047332, 22922959, 22814170
- CDIPT: PMID 20603382, 22075144, 23681531, 20947365, 20947365, 22075145
- CDKN2A: PMID 23285209, 22202076, 23092893, 21670085, 24445769, 24445769
- CDT1 (chromatin licensing and DNA replication factor 1): PMID 23593281, 23593281, 23593281, 21731648, 23238568, 20736509
- CFD: PMID 22942276, 24807078, 22787281, 21208444, 21736686, 22677448
- CNR1: PMID 24076015, 24179463, 21492165, 24335212, 20059638, 23441106
- COG3: PMID 20530704, 24434634, 22453013, 24042735, 21670085, 22026957
- CXCL12: PMID 20179608, 22370645, 20331475, 23460911, 24842333, 22337890
- CXCR1: PMID 21257786, 24450359, 22869904, 22869904, 24510965, 24510965
- CXXC1: PMID 22912540, 21344492, 19887454, 19887454, 21953216, 19951713
- CYCS: PMID 23212619, 21703257, 21800898, 20856197, 20050918, 21950100
- CYSLTR2: PMID 24292830, 21242460, 21525174, 22078799, 23201435, 23351735
- CYTH3: PMID 22493426, 23940353, 23747485, 20527794, 21310079, 21118813
- CYTL1: PMID 23148095, 23178729, 22685104, 22707530, 24760799, 24803239
- DDR2: PMID 24425787, 21127007, 23842749, 20869705, 22573884, 20179196
- DECR1: PMID 22493288, 21677096, 24447977, 22342885, 20696985, 23814057
- DHFR: PMID 24722300, 20114074, 23107691, 24070423, 21214942, 19887561
- EDN1: PMID 20943854, 23306778, 22684034, 20559307, 20559307, 21645504
- EEA1: PMID 21228623, 22915584, 22915584, 23237080, 24616501, 21768110
- EGF: PMID 21107857, 25092657, 23272129, 24243489, 24425787, 20828551
- EGFR: PMID 21934107, 24156032, 24587678, 23602387, 21107857, 22020213
- ELF3: PMID 20028744, 24757411, 20560971, 21983638, 24084718, 23352504
- EPHB2: PMID 22392916, 23192342, 20417634, 23253131, 22209534, 24623267
- ERBB2 (erb-b2 receptor tyrosine kinase 2): PMID 23604238, 22744290, 22209294, 20371474, 24615340, 22488882
- ERBB3: PMID 22492965, 20371474, 22461506, 22461506, 22973453, 20103665
- ESR1: PMID 21764887, 20869705, 22510730, 22209294, 23266618, 21521748
- F3: PMID 20736309, 24425787, 22201743, 21762413, 23384027, 22907655
- F9: PMID 24950623, 23444402, 20189992, 21836071, 24132623, 22689130
- FGF13: PMID 20230531, 20230531, 24707959, 19894026, 20179196, 20506199
- FIG4: PMID 22157617, 23623387, 23165282, 21736686, 21736686, 20389282
- FN1: PMID 21325030, 21361274, 23481397, 22014333, 19815837, 20888376
- FOXO1: PMID 21887848, 24437485, 20449867, 23275438, 20665671, 24174424
- FOXO3: PMID 21887848, 24416379, 20054340, 20208562, 21873430, 21777391
- G6PC1: PMID 20878710, 20878710, 21332026, 24824654, 23939938, 23939938
- GCG: PMID 21234744, 20172966, 21521748, 20351564, 20351564, 20374430
- GRM1: PMID 20566651, 20566651, 22584219, 23426668, 23426668, 23426668
- H2AX: PMID 23050037, 22197705, 23101268, 22952448, 20356835, 20356835
- HEBP1: PMID 24443206, 24646717, 21737923, 20486211, 24567396, 19951713
- HK1: PMID 22787448, 21084310, 21540350, 22087225, 21097842, 21075908
- HMOX1: PMID 21048309, 20482362, 21437926, 21437926, 20486211, 20486211
- HPD: PMID 20855950, 21505066, 20097759, 22120192, 23629421, 20522531
- HRAS: PMID 21860425, 22154651, 20530704, 24341474, 24341474, 21521159
- ICAM1 (intercellular adhesion molecule 1): PMID 23595985, 23595985, 23990210, 22989931, 23937635, 20855869
- IDE: PMID 21352422, 23419165, 22618383, 21722217, 24167688, 21222634
- IGF1R: PMID 22020213, 22545054, 22348170, 24174424, 22571659, 24579888
- IGFBP1: PMID 24243489, 22210404, 22210404, 21887848, 23721666, 21222634
- IL10: PMID 23074227, 23027536, 23027536, 20351312, 21645538, 21953409
- IL2: PMID 22761113, 20417634, 23589613, 20056716, 21360703, 20331475
- IL27: PMID 23327998, 25097034, 21778255, 22805570, 21345484, 21345484
- IL3: PMID 24243489, 20053680, 21926349, 21926349, 23301832, 24790137
- IL6: PMID 24610942, 23359315, 22811921, 24113383, 20956018, 20079716
- ING1: PMID 21393855, 20610386, 25049274, 22493426, 24556335, 21048195
- INPP4B: PMID 24591580, 21487159, 21487159, 22403078, 23702728, 24091101
- INPP5B (inositol polyphosphate-5-phosphatase B): PMID 24742366, 22574770, 23658066, 22210625, 21115805, 24704254
- INPP5D: PMID 19782768, 22641604, 22403078, 22403078, 24069021, 22249254
- INPPL1: PMID 22330088, 21624956, 20679431, 24133597, 22593208, 23273569
- INS: PMID 23086413, 21167245, 20679431, 21145317, 20022946, 23650141
- INSR: PMID 20407846, 21498522, 20517721, 20540346, 22649417, 19995552
- IRF6: PMID 22132326, 23420070, 22450320, 24573202, 20702732, 23811558
- IRS4: PMID 19834495, 23478262, 23640896, 20032056, 24497996, 20028942
- ISYNA1: PMID 20018175, 22025676, 21505066, 23824185, 20972264, 24350823
- KDR: PMID 21315693, 22442756, 22245726, 22245726, 21245959, 20837912
- KIT: PMID 20053680, 21670085, 23301832, 20028860, 22442756, 21595858
- KNG1: PMID 23843517, 23086229, 21115072, 20227493, 21051544, 21226711
- KRIT1: PMID 25097034, 21779438, 23319594, 22589533, 20109554, 23268360
- LDHA: PMID 20172966, 24375547, 20804650, 20124508, 23647384, 21114978
- LEP: PMID 20620998, 22148102, 21234744, 21216885, 23266933, 19906817
- MAP1LC3A: PMID 24113029, 20417604, 22328594, 24067654, 21799305, 20025272
- MAPK3: PMID 24032666, 24103555, 23707939, 22210404, 22899336, 23918783
- MAPK8 (mitogen-activated protein kinase 8): PMID 20354187, 21701805, 21146193, 22937108, 20463356, 21252113
- MBTPS1: PMID 24361901, 23192342, 23320105, 22162440, 20042570, 22178384
- MCOLN1: PMID 20802798, 24324172, 22733759, 24756723, 24375408, 22518024
- MET: PMID 21764887, 24136921, 23589060, 21099719, 23345546, 23505090
- MMP2: PMID 23320110, 20679550, 20679550, 21126656, 23714001, 23714001
- MMP9: PMID 23686314, 22941057, 21737449, 22989931, 22989931, 21896016
- MPO: PMID 20388575, 23359315, 23215694, 24569510, 23025537, 23183055
- MTG1: PMID 21169416, 20176951, 20700106, 24600045, 22613714, 21866391
- MTM1: PMID 20576132, 23857703, 23444364, 23444364, 24726497, 22578719
- MTMR2: PMID 20410104, 21510942, 21510942, 19912440, 20696708, 23297362
- MTOR: PMID 23902363, 23953235, 21531565, 23530222, 23215721, 22825882
- MYC: PMID 24124229, 24778134, 21691299, 21983638, 21163530, 24492728
- MZB1: PMID 21048135, 22581436, 22581436, 22581436, 21898124, 21898124
- NFKB1: PMID 20028744, 20354187, 19948740, 20702732, 20371728, 20331607
- NFKB2: PMID 20482362, 20406630, 20219773, 21132009, 20028860, 24957606
- NLK: PMID 23527074, 23421703, 20576690, 24120453, 20304922, 21070803
- NONO: PMID 20551225, 21441138, 23271661, 22846842, 19805410, 22645648
- NRG1: PMID 20592216, 22492965, 22209534, 22209534, 22689948, 24615340
- OCRL (OCRL inositol polyphosphate-5-phosphatase): PMID 22351770, 22896796, 22828281, 24742366, 20231409, 20231409
- OPTN: PMID 22325604, 24807076, 25024302, 21982379, 23878375, 24675082
- OSBP: PMID 20651827, 23202467, 24209621, 23428468, 22435832, 23593226
- P2RY2: PMID 22792379, 21639805, 21586365, 23773657, 22520172, 24040801
- PALS2: PMID 20889131, 23489662, 23774212, 22488882, 22433868, 21350189
- PARD3: PMID 24768049, 23318638, 20303268, 21467691, 20091728, 24425787
- PCNA: PMID 21779438, 22684366, 21135258, 23175608, 19956829, 22235097
- PDK1: PMID 23096778, 24124229, 20385558, 21971045, 21971045, 25092657
- PDSS1: PMID 24697898, 25019684, 25019684, 20164359, 22402346, 22235097
- PFN4: PMID 24391654, 22179263, 22179263, 22348028, 22348028, 24146818
- PHETA1: PMID 21121029, 21704605, 21328621, 23532185, 22403074, 20656889
- PI3: PMID 23912323, 22169232, 19912440, 21694679, 21707633, 20445974
- PI4K2A: PMID 23146885, 23083708, 20231409, 23723072, 22337770, 21704602
- PIK3C3: PMID 24578286, 21121900, 22977244, 24726497, 20729555, 20339072
- PIK3CD: PMID 20081091, 20451587, 20457255, 21208444, 23486085, 24782652
- PIP4K2A: PMID 24244373, 23212325, 24964953, 20538988, 22073313, 19475563
- PKN1: PMID 21070974, 23378476, 22217540, 22751929, 23393142, 20621182
- PLA2G1B: PMID 22993297, 22993297, 24413173, 23886948, 24504948, 23791636
- PLA2G4A: PMID 25061861, 23908653, 23421703, 21115356, 23395327, 24413173
- PLCB4: PMID 22899063, 19409824, 19491339, 22318862, 22076473, 23152330
- PLTP: PMID 23086419, 21915936, 22325607, 23603387, 24292071, 21275878
- POLD4: PMID 23079240, 23979601, 24176848, 22676364, 21737923, 22402346
- POTEF: PMID 24821989, 24190432, 23479620, 22226909, 24391654, 24391654
- PPARG (peroxisome proliferator activated receptor gamma): PMID 21764887, 20937881, 20225241, 20070255, 21357506, 20050918
- PRCP: PMID 24205069, 24723072, 23541637, 24034256, 21795700, 19763606
- PRDX2: PMID 19638643, 20100891, 22899063, 20404150, 20504279, 24856829
- PRKD1: PMID 21282087, 24264886, 23541637, 23541637, 22628435, 24269741
- PRRT2: PMID 23096778, 22403075, 21044681, 22791334, 22969158, 20164359
- PTEN: PMID 20562345, 24038012, 22899720, 21454672, 24556334, 20177066
- PTK2B: PMID 24485835, 20547830, 24383815, 20146713, 21310079, 22121510
- PTPN1 (protein tyrosine phosphatase non-receptor type 1): PMID 20061388, 20061388, 20028942, 21401320, 21401320, 21037226
- RAB5A: PMID 23213469, 23434372, 19995552, 24616501, 22072788, 21645192
- RAC1: PMID 23213469, 24840251, 22773836, 21070974, 23699395, 23755300
- RASGRF1: PMID 23940353, 23915312, 24248334, 24139303, 20167601, 22648168
- REG3A: PMID 24684726, 23027737, 20167072, 22058427, 22490559, 22889135
- RHO: PMID 21928087, 23913857, 23530136, 23552282, 20060933, 20407846
- RHOD (ras homolog family member D): PMID 20407846, 23086229, 21586365, 20061388, 22497928, 23706742
- RNASEH2A: PMID 24206846, 23424177, 19864464, 24819416, 19995552, 20665671
- ROCK1: PMID 23877263, 23877263, 22547408, 21187285, 22563797, 23937635
- ROS1: PMID 19638643, 20133633, 21642768, 21344382, 24957606, 21730346
- RPS6KB1 (ribosomal protein S6 kinase B1): PMID 23308052, 20563709, 21429662, 22337890, 22094461, 20844004
- RYR1: PMID 21146212, 21421826, 21912691, 24022704, 20211283, 20947503
- SACM1L: PMID 20404150, 24578286, 22452743, 22042447, 22553352, 20389282
- SART3: PMID 20544340, 22588874, 23411347, 22433654, 24935930, 23010262
- SCARNA5: PMID 22548365, 22897589, 22145659, 20718038, 20458142, 22999562
- SETD2: PMID 23301832, 24375547, 21818118, 21357506, 23085754, 20804812
- SGSM3: PMID 21454247, 21498522, 20225241, 21712477, 24354805, 22750097
- SLC25A20: PMID 19843011, 23878375, 23487788, 20817957, 24044355, 20049899
- SLC2A4: PMID 23499910, 21305634, 21279323, 22621786, 23640896, 23049745
- SLC7A1: PMID 21795700, 21703257, 24696147, 24298653, 22253064, 20596034
- STAT3: PMID 22811921, 22899336, 22148102, 21234744, 22545054, 20079716
- STK38: PMID 22403075, 20966507, 23031259, 20193132, 21898122, 21618708
- SYNJ1 (synaptojanin 1): PMID 21316588, 21316588, 24392132, 24392132, 23115165, 23115165
- TACR2: PMID 20179608, 22370645, 20331475, 24842333, 22736438, 22337890
- TCHP: PMID 24556334, 21402777, 24882693, 24264886, 24757411, 21750658
- TFAP2A: PMID 23424177, 22325605, 22520461, 23190214, 20968061, 20435073
- TFE3 (transcription factor binding to IGHM enhancer 3): PMID 23320110, 21602881, 22363130, 20515943, 20515943, 20145145
- TLK2: PMID 20547830, 22825882, 22121510, 21971045, 20180757, 24416124
- TLR2: PMID 21183229, 20694006, 22154382, 19754671, 19910051, 19910051
- TLR4: PMID 21183229, 24447977, 22038771, 21645538, 19948740, 20702732
- TNF (tumor necrosis factor): PMID 23392275, 24481870, 22811921, 22013076, 21896016, 22880012
- TP53: PMID 23050037, 20857345, 21731648, 21113142, 23101268, 21691299
- TRAPPC9 (trafficking protein particle complex subunit 9): PMID 22490927, 20353997, 22738133, 20096014, 21226565, 24052411
- TSC1: PMID 21454672, 20177066, 23811847, 24979808, 23775074, 22375056
- TXN: PMID 19846310, 23306079, 24206846, 23575577, 24964953, 21894193
- TYRP1: PMID 23439120, 21224382, 22760061, 22438881, 23186176, 24806693
- VCAM1: PMID 22879387, 22879387, 19443195, 22628435, 23562296, 20604932
- VEGFA: PMID 22649102, 24339736, 20010698, 23468957, 24787994, 20148917
- VIM: PMID 23792323, 21653596, 23071731, 22442756, 20504380, 24742681
- VTRNA1-1: PMID 24314079, 23439120, 23439120, 21224382, 23843517, 24158445
- WASF2: PMID 24535823, 20533885, 21107423, 23675281, 22349699, 21184743
- WASL: PMID 23589871, 20467216, 20533885, 21148390, 20880986, 20880986
- WDTC1: PMID 21704602, 22652599, 25033550, 20189992, 20738760, 22814751
- YWHAG: PMID 21851817, 22589533, 22249254, 21687772, 21836071, 23731334

Compound: 1-Phosphatidyl-myo-inositol
